Organism: Homo sapiens
Source: Harmonizome dataset GeneRIF Biological Term Annotations
Set type: biological term
Association: gene-biological term associations from literature-supported statements describing functions of genes
Measurement: association by literature curation

Genes (53):
- SLC2A1 (solute carrier family 2 member 1)
- ACLY (ATP citrate lyase)
- ANO1 (anoctamin 1)
- TACR1 (tachykinin receptor 1)
- CA9 (carbonic anhydrase 9)
- GDNF (glial cell derived neurotrophic factor)
- IL27 (interleukin 27)
- SMARCB1 (SWI/SNF related BAF chromatin remodeling complex subunit B1)
- CCN1 (cellular communication network factor 1)
- MYCN (MYCN proto-oncogene, bHLH transcription factor)
- GDF15 (growth differentiation factor 15)
- PTGS1 (prostaglandin-endoperoxide synthase 1)
- SMAD4 (SMAD family member 4)
- HIF1A (hypoxia inducible factor 1 subunit alpha)
- DBI (diazepam binding inhibitor, acyl-CoA binding protein)
- NF2 (NF2, moesin-ezrin-radixin like (MERLIN) tumor suppressor)
- IL6R (interleukin 6 receptor)
- TLR5 (toll like receptor 5)
- CDH1 (cadherin 1)
- GHRL (ghrelin and obestatin prepropeptide)
- SOCS1 (suppressor of cytokine signaling 1)
- LMO4 (LIM domain only 4)
- SERPINE1 (serpin family E member 1)
- EZR (ezrin)
- CNR1 (cannabinoid receptor 1)
- OSM (oncostatin M)
- FHIT (fragile histidine triad diadenosine triphosphatase)
- ABCB1 (ATP binding cassette subfamily B member 1)
- CTNNB1 (catenin beta 1)
- VEGFA (vascular endothelial growth factor A)
- TSC22D3 (TSC22 domain family member 3)
- PCSK9 (proprotein convertase subtilisin/kexin type 9)
- CD4 (CD4 molecule)
- APOBEC3A (apolipoprotein B mRNA editing enzyme catalytic subunit 3A)
- NPPB (natriuretic peptide B)
- CSNK2B (casein kinase 2 beta)
- HMOX1 (heme oxygenase 1)
- CYP1B1 (cytochrome P450 family 1 subfamily B member 1)
- WNT7A (Wnt family member 7A)
- IL12A (interleukin 12A)
- MAPT (microtubule associated protein tau)
- RAP1GAP (RAP1 GTPase activating protein)
- HBG2 (hemoglobin subunit gamma 2)
- CKAP2 (cytoskeleton associated protein 2)
- PPARD (peroxisome proliferator activated receptor delta)
- CRP (C-reactive protein)
- TNFSF10 (TNF superfamily member 10)
- PRKCB (protein kinase C beta)
- IGF2R (insulin like growth factor 2 receptor)
- APOBEC3C (apolipoprotein B mRNA editing enzyme catalytic subunit 3C)
- WFDC2 (WAP four-disulfide core domain 2)
- PTGS2 (prostaglandin-endoperoxide synthase 2)
- TP53 (tumor protein p53)

Gene list: operative
